serotonin:sodium:chloride symporter activity
Xenopus laevis, Gene Ontology annotations

Enables the transfer of a solute or solutes from one side of a membrane to the other according to the reaction: serotonin(out) + Na+(out) + Cl-(out) = serotonin(in) + Na+(in)+ Cl-(in).

Identifier: GO:0005335
Synonyms: serotonin transmembrane transporter activity; sodium/serotonin symporter activity
Parent terms: is a monoamine transmembrane transporter activity; is a sodium:chloride symporter activity
Aspect: molecular function
Evidence codes: IEA electronic annotation

Genes annotated directly (2):
- slc6a4.L (solute carrier family 6 (neurotransmitter transporter), member 4 L homeolog): enables, IEA
- slc6a4.S (solute carrier family 6 (neurotransmitter transporter), member 4 S homeolog): enables, IEA
